Pelvic Inflammatory Disease
Homo sapiens, miEAA, HMDD precursor

microRNAs (8):
hsa-mir-132 hsa-mir-325 hsa-mir-155 hsa-mir-142 hsa-mir-298 hsa-mir-410 hsa-mir-147a hsa-mir-223
